Medial Coronary Sclerosis of Infancy
Homo sapiens, Rat Genome Database disease ontology annotations

Identifier: DOID:9008221
Parent terms: is a calcinosis; is a coronary artery disease
Evidence codes: IAGP association of genotype and phenotype

Genes annotated directly (1):
- ENPP1 (ectonucleotide pyrophosphatase/phosphodiesterase 1): IAGP from ClinVar PMID:15940697; IAGP from ClinVar PMID:25741868
